SFTS virus HB29 Gc glycoprotein
Homo sapiens, Enrichr library Virus-Host PPI P-HIPSTer 2020

Set type: human proteins that interact, or are predicted to interact, with a virus or viral protein
Resource: http://phipster.org/

Genes (19):
- B2M (beta-2-microglobulin)
- BRCA1 (BRCA1 DNA repair associated)
- CD8A (CD8 subunit alpha)
- FN1 (fibronectin 1)
- GRB2 (growth factor receptor bound protein 2)
- ITGA4 (integrin subunit alpha 4)
- LILRB1 (leukocyte immunoglobulin like receptor B1)
- LILRB2 (leukocyte immunoglobulin like receptor B2)
- SMAD3 (SMAD family member 3)
- SRC (SRC proto-oncogene, non-receptor tyrosine kinase)
- STAT1 (signal transducer and activator of transcription 1)
- STAT3 (signal transducer and activator of transcription 3)
- VCAM1 (vascular cell adhesion molecule 1)
- YWHAB (tyrosine 3-monooxygenase/tryptophan 5-monooxygenase activation protein beta)
- YWHAE (tyrosine 3-monooxygenase/tryptophan 5-monooxygenase activation protein epsilon)
- YWHAG (tyrosine 3-monooxygenase/tryptophan 5-monooxygenase activation protein gamma)
- YWHAH (tyrosine 3-monooxygenase/tryptophan 5-monooxygenase activation protein eta)
- YWHAQ (tyrosine 3-monooxygenase/tryptophan 5-monooxygenase activation protein theta)
- YWHAZ (tyrosine 3-monooxygenase/tryptophan 5-monooxygenase activation protein zeta)
